ARMCX1 (Homo sapiens): relations recorded in curated interaction databases

ARMCX1 interacts with BCAR1 (IntAct) [PMID 28007913]; CEP70 (IntAct/BioGRID) [PMID 32296183]; COIL (IntAct/BioGRID) [PMID 25416956]; EZH2 (BioGRID) [PMID 27634302]; GPKOW (IntAct/BioGRID) [PMID 32296183]; LATS1 (BioGRID) [PMID 35941108]; MYC (BioGRID) [PMID 29467282]; PICK1 (IntAct/BioGRID) [PMID 32296183]; POU5F1 (BioGRID) [PMID 26687479]; SUZ12 (BioGRID) [PMID 27634302]; TFIP11 (IntAct/BioGRID) [PMID 25416956, 31515488]; XRN1 (BioGRID) [PMID 15231747]; ZBTB8A (IntAct/BioGRID) [PMID 25416956, 32296183].